wrinkly skin syndrome
Rattus norvegicus, Alliance of Genome Resources disease annotations

A syndrome characterized by sagging or wrinkly skin, reduced skin elasticity, delayed closure of the fontanel, typically mild developmental delay, and variable other skeletal, neurological and facial features that has material basis in homozygous or compound heterozygous mutation in the ATP6V0A2 gene on chromosome 12q24.31.

Identifier: DOID:0112171
Synonyms: WSS
Parent terms: is a autosomal recessive disease; is a syndrome; is a cutis laxa
Evidence codes: IEA electronic annotation

Associated genes (1):
- Atp6v0a2 (ATPase H+ transporting V0 subunit a2): implicated via orthology, IEA based on ATP6V0A2 (Hsa)
